Pathway: BIOCARTA_TID_PATHWAY
Species: Homo sapiens
Database: MSigDB C2, Enrichment Map gene sets

Genes (15):
- NFKBIA (NFKB inhibitor alpha)
- RELA (RELA proto-oncogene, NF-kB subunit)
- RB1 (RB transcriptional corepressor 1)
- IFNGR1 (interferon gamma receptor 1)
- LIN7A (lin-7 cell polarity scaffold A)
- WT1 (WT1 transcription factor)
- TNFRSF1A (TNF receptor superfamily member 1A)
- IFNGR2 (interferon gamma receptor 2)
- USH1C (USH1 protein network component harmonin)
- NFKB1 (nuclear factor kappa B subunit 1)
- TAX1BP3 (Tax1 binding protein 3)
- IFNG (interferon gamma)
- IKBKB (inhibitor of nuclear factor kappa B kinase subunit beta)
- TNF (tumor necrosis factor)
- TNFRSF1B (TNF receptor superfamily member 1B)
